Organism: Pseudomonas aeruginosa PAO1
Source: Gene Ontology annotations
Aspect: biological process
Evidence codes: IBA biological aspect of ancestor; IDA direct assay; IEA electronic annotation; IMP mutant phenotype

Genes annotated directly (13):
- arcD (arginine/ornithine antiporter): involved in, IMP PMID:2158926; IEA
- aruB (N-succinylarginine dihydrolase): involved in, IDA PMID:16593724; IBA; IEA
- aruC (acetylornithine aminotransferase): involved in, IDA PMID:16593724
- aruD (N-succinylglutamate 5-semialdehyde dehydrogenase): involved in, IDA PMID:16593724; IEA
- aruE (succinylglutamate desuccinylase): involved in, IDA PMID:16593724; IEA
- aruF (arginine N-succinyltransferase subunit alpha): involved in, IDA PMID:16593724; IEA; IBA
- aruG (arginine N-succinyltransferase subunit beta): involved in, IDA PMID:16593724; IEA; IBA
- aruH (arginine:pyruvate transaminase AruH): involved in, IDA PMID:17416668; IMP PMID:17416670; IEA
- aruI (hypothetical protein): involved in, IMP PMID:17416670; IEA
- dauA: involved in, IMP PMID:19850617; IDA PMID:20809650
- dauB: involved in, IMP PMID:19139398; IMP PMID:19850617
- gbuA (guanidinobutyrase): involved in, IDA PMID:3141581; IBA
- gpuA (guanidinopropionase): involved in, IBA

Genes annotated directly: involved in, IEA (4):
- aruS
- PA4983 (two-component response regulator)
- speA
- arcA (arginine deiminase)

GO term: L-arginine catabolic process
The chemical reactions and pathways resulting in the breakdown of L-arginine.
Identifier: GO:0006527
Synonyms: arginine breakdown; arginine catabolism; arginine degradation
Parent terms: is a arginine metabolic process; is a amino acid catabolic process; is a proteinogenic amino acid catabolic process
